# NANOG 18347094 CHIPCHIP MESC MOUSE

Organism: Mus musculus (genes given as human orthologs)
Source: ChEA3, literature ChIP-seq library
Content: genes bound by the factor in one published ChIP-seq study

Putative targets (1588):
AASDHPPT, ABCC4, ABCD4, ABCE1, ABHD11, ABHD2, ABL1, ABLIM1, ACAP1, ACKR3, ACKR4, ACOT1, ACP6, ACTC1, ACTN1, ACTN4, ACTR3B, ACTRT2, ACVR1, ACVR2A, ADAM17, ADAM19, ADAMTS6, ADAP1, ADCY5,
ADGRA2, ADGRE5, ADGRG5, ADIPOR2, ADK, ADNP, ADORA2B, ADRB3, AEBP2, AGER, AGFG1, AGO1, AGPAT1, AGPAT5, AGTRAP, AHCY, AKAP1, AKTIP, ALDH2, ALG13, ALG14, ALX1, AMACR, AMD1, AMD1P2,
AMDHD2, AMOT, AMOTL2, ANAPC10, ANK3, ANKRD10, ANKRD35, ANKRD52, ANKRD55, ANKRD6, ANP32A, ANXA6, AP2A1, AP2B1, APBA1, APBA2, APC, APOA2, APOBEC1, AQP11, ARCN1, ARHGAP17, ARHGAP21, ARHGAP28, ARHGAP4,
ARHGAP8, ARID5B, ARL15, ARL6IP5, ARMC10, ARMCX1, ARMCX5, ARNT, ARRDC5, ARSA, ASB6, ASF1B, ASIC4, ASNS, ASXL1, ATCAY, ATF6B, ATG10, ATN1, ATP10D, ATP11B, ATP1A1, ATP2A2, ATP5MC2, ATP5MF,
ATP5MG, ATP6V0A2, ATP6V1A, ATP6V1F, ATP8A1, ATXN2, ATXN7L1, AURKA, AXIN2, B3GALT4, B3GNT2, B3GNT4, B4GALT1, BACH1, BAHCC1, BAHD1, BAIAP2, BAIAP2L1, BASP1, BCAR3, BCAS3, BCAT1, BCL11A, BCL2L14, BCL6,
BCL9L, BCO2, BDNF, BET1, BHLHE40, BICRA, BLNK, BMI1, BMP4, BNIP1, BPHL, BRCA1, BRMS1, BRPF3, BRWD1, BTBD3, BTN2A2, BUB1, C1QTNF9, CACHD1, CACNA2D1, CADM1, CADM3, CALCA, CALCB,
CALD1, CALM1, CALR3, CALU, CAMK2B, CAMK2N1, CAPNS1, CAPRIN1, CAPZA2, CAPZB, CASP3, CASP6, CASQ2, CAST, CASZ1, CBX1, CBX3, CBX5, CBX7, CCDC12, CCDC38, CCDC60, CCDC85A, CCHCR1, CCKAR,
CCN1, CCN2, CCNB3, CCND2, CCND3, CCNE1, CCNI, CCNL2, CCT8, CD200R1, CD24, CD38, CD4, CD40LG, CD47, CD68, CD86, CD8B, CDC42EP3, CDC42EP4, CDCA2, CDCA3, CDCA7, CDH1, CDH3,
CDH8, CDHR1, CDK12, CDK14, CDKL3, CDKN1A, CDKN1B, CDS1, CDSN, CDX1, CDX4, CDYL, CEMIP2, CENPA, CENPI, CEP112, CEP152, CEP70, CERKL, CFP, CHCHD3, CHD2, CHD7, CHEK2, CHML,
CHMP3, CHMP5, CHPT1, CHRNA4, CHST10, CHST8, CIC, CIDEA, CITED2, CITED4, CKS1B, CKS2, CLCN3, CLDN14, CLDN3, CLDN4, CLK4, CLN6, CLRN1, CLTC, CMAS, CMKLR2, CNGA1, CNGA3, CNN3,
CNOT10, CNTF, CNTNAP1, CNTNAP3, COBL, COL18A1, COMMD3, COMMD7, COQ10A, COQ2, CORO6, COX11, COX6B2, COX7B, CPA2, CREB5, CRIPTO, CRISPLD1, CRMP1, CRTAC1, CRYGD, CRYZL1, CSE1L, CSNK1A1, CSNK1E,
CSPP1, CSRNP1, CST3, CSTF1, CTDSP2, CXXC4, CXXC5, CYCS, CYSLTR1, DAB2IP, DACT1, DACT2, DAG1, DALRD3, DAZAP1, DBF4, DBP, DCC, DCP1B, DCTN4, DCUN1D3, DDAH1, DDC, DDHD1, DDIT3,
DDIT4, DDIT4L, DDR1, DDX17, DDX42, DEDD, DEFB1, DENND2C, DERL3, DET1, DGKB, DGKE, DGKQ, DHRS3, DHX32, DHX9, DIDO1, DKK1, DLGAP1, DLGAP2, DLGAP3, DLL1, DLL4, DMD, DMKN,
DMTN, DMXL1, DNAI7, DNAJC6, DND1, DNMBP, DNMT3A, DNMT3B, DOC2B, DOCK5, DOK1, DPP6, DPPA2, DPPA3, DPPA4, DPPA5, DPYSL3, DPYSL4, DRC5, DRC8, DST, DUS3L, DUSP1, DUSP12, DUSP19,
DUSP4, DUSP6, DYNLT2, DYRK3, DZIP1, E2F6, EBF3, ECHDC2, ECT2, EDN1, EEFSEC, EGF, EGLN3, EHD4, EHF, EIF1, EIF2AK3, EIF4A1, EIF4A2, EIF4B, EIF4G3, EIF5A, ELAVL2, ELAVL4, ELL3,
ELMO1, ELMOD3, ELOC, ELOVL6, EMB, EMC8, EML4, ENAH, ENO1, ENOPH1, ENPP2, ENPP3, EPB41L2, EPB41L3, EPB41L4A, EPC1, EPC2, EPCAM, EPHA1, EPHA3, EPHB4, EPHX2, EPN2, EPS15, ERAS,
ESRRB, ETV1, ETV4, ETV5, EVC2, EVX1, EXOSC5, EXT1, EYA1, EZH2, EZR, F11, F2RL1, FAHD1, FAM120C, FANCC, FASN, FBLIM1, FBP2, FBXL13, FBXO15, FBXO27, FBXO36, FCHO2, FEZ2,
FGD4, FGF1, FGF10, FGF21, FGF5, FGFBP1, FGFR1, FGFR2, FHIT, FIGNL1, FKBPL, FLAD1, FLCN, FLI1, FLRT3, FMN1, FNBP4, FNDC7, FOXA2, FOXB1, FOXD4, FOXH1, FOXN4, FOXP1, FRAT2,
FRS2, FRYL, FSCN1, FSTL1, FUBP3, FUT9, FYRD1, FZD10, FZD2, FZD8, G3BP1, G6PC2, GABRP, GAD2, GADD45G, GALNT1, GALR2, GAMT, GATA3, GATAD2B, GBE1, GBX2, GCLM, GCOM1, GDF3,
GEMIN7, GIGYF2, GIMAP4, GIP, GJA1, GJB3, GJB5, GJC1, GLCCI1, GLOD5, GLRA2, GLUD1, GLUL, GMEB1, GNA13, GNA14, GNAT1, GNPNAT1, GNRH1, GOLPH3, GPA33, GPC4, GPC6, GPD1L, GPR108,
GPR153, GPR19, GPR21, GPR50, GPR6, GPR83, GPR87, GPRASP1, GPRC5A, GPX4, GRAMD1A, GRAMD2B, GRAP2, GRB2, GRHL3, GRIA3, GRIK3, GRK3, GRM4, GRM8, GRSF1, GRTP1, GSC, GSE1, GSK3A,
GSTA2, GSTA4, GSX1, GTF2H5, GTF2IRD2, GUCA2A, H1-5, H2AC4, H2AX, H2AZ1, H2BC15, H2BC3, H2BC6, H2BP2, H3C11, H3C2, H3C3, H4C11, H4C12, H4C14, H4C8, HAGH, HAS3, HAUS2, HAX1,
HBS1L, HCK, HDAC7, HDLBP, HEG1, HELZ, HES3, HESX1, HEXA, HEXB, HEXD, HEXIM1, HHIP, HIBADH, HIC2, HINFP, HIP1, HK1, HK2, HK3, HLF, HMG20A, HMGCR, HMMR, HNMT,
HNRNPA1, HNRNPA2B1, HNRNPDL, HNRNPL, HOOK2, HORMAD2, HOXA10, HOXA11, HOXA7, HOXA9, HOXB1, HOXB13, HOXB2, HOXB4, HOXB6, HOXC12, HOXD11, HOXD12, HOXD3, HOXD4, HPS4, HS3ST3B1, HS6ST1, HS6ST2, HSD17B11,
HSH2D, HSP90AA1, HSP90AB1, HSPA1B, HSPA1L, HSPB1, HSPBAP1, HTR1B, HUWE1, HVCN1, HYAL1, HYAL3, ICMT, ID1, IDUA, IER5L, IFITM1, IFITM2, IFITM5, IGF1, IGF2, IGF2BP2, IGF2BP3, IGFBP2, IGSF1,
IL10, IL17RD, IL20RA, IL2RG, IL6ST, IMPA2, ING1, INO80, INPPL1, INTS2, INVS, IQCK, IREB2, IRX2, IRX4, ITGA1, ITGA9, ITGAV, ITGB1BP1, ITGB3, ITGB5, ITGB6, ITGB8, ITPK1, IZUMO1,
JADE1, JAG1, JAKMIP1, JAM2, JAML, JARID2, KANK4, KAT2A, KAT2B, KAT7, KATNB1, KBTBD3, KBTBD8, KCMF1, KCNC4, KCNG3, KCNH7, KCNIP2, KCNIP4, KCNJ16, KCNJ8, KCNMB2, KCNN2, KCTD15, KCTD3,
KCTD9, KDELR3, KDM2B, KDM3A, KDM3B, KDM4A, KDM4B, KDM4D, KDM8, KHDRBS1, KHSRP, KIF11, KIF18A, KIF21A, KIF23, KIF3A, KIF5A, KIFC3, KIRREL2, KIT, KLF12, KLF2, KLF3, KLF9, KLHDC7A,
KLHL2, KLHL21, KLHL26, KLHL32, KLHL34, KLHL5, KMT2C, KMT5C, KNCN, KPNB1, KRT1, KRT12, KRT8, KRTAP13-1, KRTDAP, KSR1, L1TD1, L3MBTL2, LAMA1, LAMA5, LAMC3, LARP7, LARS1, LATS2, LBX2,
LCOR, LDB1, LDHB, LEF1, LEFTY1, LEFTY2, LENG8, LETMD1, LGR4, LHX1, LIMA1, LIN28A, LIPH, LLGL2, LMBRD2, LMO3, LNPEP, LNX1, LONRF1, LONRF2, LOXL3, LOXL4, LPAR4, LPAR6, LPP,
LRCH4, LRIG3, LRPAP1, LRR1, LRRC15, LRRC18, LRRC2, LRRC23, LRRC28, LRRC34, LRRC57, LRRN2, LRRTM3, LUZP1, LY96, LYRM1, LYSMD3, MACO1, MACROH2A2, MAD1L1, MAFA, MAGED1, MAGI1, MAK16, MAML1,
MAP3K3, MAP3K7, MAP3K8, MAP4K3, MAP4K4, MAPK4, MAPKAP1, MAPKBP1, MAS1, MASP2, MAT2B, MAX, MBD6, MBP, MBTPS1, MBTPS2, MCAM, MCF2, MCF2L, MCL1, MCRS1, MCTS1, MDK, MED12, MEF2B,
MEF2D, MEGF9, MEIS1, MEOX2, MEP1A, MESD, METTL15, METTL6, MGAT3, MGAT4A, MGAT4C, MID1IP1, MIDN, MIX23, MKNK1, MKRN1, MLH3, MLLT1, MLLT10, MLLT6, MLST8, MLX, MLXIP, MMACHC, MMGT1,
MMP11, MMP25, MN1, MNX1, MOB4, MOBP, MOCOS, MORF4L2, MOV10, MPEG1, MPP2, MPP7, MRAS, MREG, MRFAP1, MRM2, MRPS18B, MRTFA, MS4A10, MSGN1, MSH6, MSI2, MSLN, MSMB, MSX2,
MTHFD1, MTHFR, MTRF1L, MTSS1, MTUS1, MUC1, MXRA7, MYBL2, MYC, MYCN, MYD88, MYH9, MYO3B, MYO5A, MYO7A, N4BP2, NAA10, NAA50, NAA80, NAB2, NAGK, NANOG, NAPRT, NAT9, NBR1,
NCAM1, NCAPH, NCF1, NCF2, NCOA4, NCOR2, NDC1, NDRG4, NDST1, NEFL, NEIL1, NEK9, NEUROD1, NEUROG1, NEUROG2, NFAM1, NFATC3, NFE2L1, NFE2L2, NFIB, NFKBIA, NFKBIL1, NFKBIZ, NHSL1, NIBAN1,
NID2, NIPAL1, NIT2, NKIRAS2, NKX1-2, NKX2-2, NKX3-2, NKX6-1, NLGN2, NLGN3, NOCT, NODAL, NOLC1, NOP56, NOTCH1, NOTCH4, NPEPPS, NPTX2, NPY, NQO1, NR0B1, NR2E1, NR6A1, NRAS, NRF1,
NRIP1, NRSN1, NRTN, NSF, NTN1, NTRK2, NUCKS1, NUDT1, NUP153, NUP35, NXPH3, OCIAD2, OGA, OGT, OLFML2A, OLIG2, OLIG3, OLR1, ONECUT1, OPALIN, OPN3, OSBPL1A, OSBPL3, OSBPL6, OSTF1,
OTOP1, OTUD7A, OTUD7B, OTX1, OTX2, P2RX3, P4HA3, PAK4, PALLD, PALM2AKAP2, PARP1, PATZ1, PAX6, PAX7, PAX9, PCCB, PCDH8, PCDHGA11, PCDHGA9, PCDHGB5, PCDHGB7, PCDHGC3, PCGF1, PDCD7, PDE1A,
PDE4DIP, PDE7A, PDE8A, PDE8B, PDGFA, PDGFC, PDGFRA, PDGFRL, PDHA1, PDHB, PDK1, PDLIM1, PDLIM4, PDPK1, PDPN, PDZK1, PECAM1, PEF1, PEG10, PELP1, PEX12, PEX14, PFKP, PGA5, PGAP6,
PGGHG, PGM3, PHACTR1, PHC1, PHF10, PHF12, PHF13, PHF8, PHIP, PHTF2, PIGG, PIK3CD, PIK3R1, PIM1, PIPOX, PITPNC1, PITPNM3, PKD2, PKIA, PKM, PKMYT1, PLA2G4E, PLCG2, PLD4, PLEKHA1,
PLEKHA2, PLEKHA7, PLEKHG1, PLEKHG3, PLEKHH3, PLIN3, PLLP, PLPP3, PLSCR1, PLTP, POGLUT3, POLR1H, POLR2A, POR, PORCN, POU2F3, POU5F1, POU6F2, PPEF2, PPHLN1, PPM1B, PPM1K, PPP1R10, PPP1R11, PPP1R15B,
PPP1R16A, PPP1R1A, PPP1R3B, PPP1R9B, PPP2R1A, PPP2R2B, PPP6R3, PPT1, PRDM14, PREPL, PRKAB1, PRKAR2A, PRMT8, PRPS1, PRR11, PRR13, PRRC2A, PRRG4, PRRX2, PRSS30P, PRSS50, PRSS8, PSMB1, PTCH1, PTEN,
PTF1A, PTGFRN, PTGS1, PTH1R, PTK7, PTPN13, PTPN2, PTPRO, PTPRT, PTPRZ1, PURA, PVR, RAB11B, RAB11FIP2, RAB20, RAB2B, RAB38, RAB3IP, RAB5A, RABGAP1L, RAC2, RAF1, RAI14, RALBP1, RANBP2,
RAP1B, RAPGEF2, RAPGEF3, RAPGEF5, RAPGEFL1, RARG, RASAL2, RASGRP1, RASIP1, RASL11B, RASSF3, RAVER1, RAX, RBBP5, RBBP7, RBFOX2, RBM14, RBM15, RBPJ, RCAN1, RCAN3, RCC1L, RCN1, RDX, REEP3,
REG3G, RERG, REST, RFC5, RFFL, RFX1, RFX2, RFX4, RGMA, RGMB, RGS12, RGS16, RHBDD2, RHD, RHOB, RHOF, RHPN2, RIC8B, RIF1, RIGI, RIPK4, RIPPLY1, RLIM, RNASE12, RNASEH2B,
RNF125, RNF13, RNF151, RNF26, RNF32, RNF5, ROBO1, ROBO2, ROR1, RPA2, RPA3, RPAP1, RPIA, RPL10, RPL13, RPL21, RPP25, RPRM, RPS10, RPS18, RPS19, RPS2, RPS21, RPS23, RPS29,
RPS6KA2, RPS6KA3, RRAGD, RTP4, RYBP, S100A1, S100A11, S100A13, S1PR2, SAA4, SACS, SALL1, SALL4, SAMM50, SAPCD1, SARS1, SASH1, SATB1, SAXO6, SBK1, SCAF4, SCAMP3, SCARB2, SCGB3A1, SCGN,
SCHIP1, SCN1A, SCN3A, SCRT1, SCTR, SCYL2, SDHB, SEC61G, SECISBP2, SEMA3D, SEMA4B, SEMA5B, SEMA6C, SERAC1, SERBP1, SERF2, SESN2, SESN3, SET, SEZ6, SFRP1, SFRP5, SFTPD, SGK1, SGMS1,
SGO1, SH3BP1, SH3BP4, SH3KBP1, SH3RF1, SHC1, SHC4, SHF, SHISA2, SHROOM3, SINHCAF, SIRPA, SKAP2, SLC12A2, SLC12A4, SLC12A6, SLC12A8, SLC12A9, SLC13A2, SLC14A2, SLC15A1, SLC15A4, SLC16A2, SLC16A6, SLC1A1,
SLC25A36, SLC25A40, SLC27A2, SLC27A3, SLC29A1, SLC30A3, SLC35F2, SLC37A1, SLC38A1, SLC38A12, SLC38A4, SLC39A10, SLC39A14, SLC43A1, SLC44A3, SLC44A4, SLC45A4, SLC5A1, SLC5A11, SLC6A1, SLC6A15, SLC6A7, SLC7A3, SLC7A7, SLC7A8,
SLC7A9, SLC9A2, SLC9A9, SLCO2A1, SLCO5A1, SLIT2, SLMAP, SMAD6, SMAD7, SMAP2, SMARCA2, SMCR8, SMG5, SMG7, SMPD1, SMS, SNAI1, SNAI3, SNAP23, SNRPN, SNURF, SNW1, SNX10, SNX11, SNX13,
SOCS2, SOCS3, SORBS1, SOX2, SOX6, SP1, SP2, SP3, SP8, SPACA5, SPAG7, SPAG9, SPARC, SPARCL1, SPATS1, SPC24, SPIC, SPIN1, SPIRE1, SPIRE2, SPOCK3, SPP1, SPPL3, SPRED1, SPRED2,
SPRY1, SPRY2, SPRY4, SPSB2, SPTLC2, SRC, SRGAP3, SRMS, SRP68, SRSF1, SSBP3, ST8SIA1, STAC2, STARD13, STARD4, STAT3, STAT4, STIL, STK35, STK38L, STK39, STK40, STMN1, STMN2, STMN3,
STOX2, STRA6, STX1A, STXBP4, STYXL2, SULF2, SUMO3, SUN1, SYNCRIP, SYNE2, SYNJ2, SYNM, SYPL2, TAAR2, TAC4, TAF1, TAF4, TAF8, TAGLN3, TAPBP, TARS2, TATDN2, TBC1D1, TBC1D13, TBC1D8B,
TBC1D9, TBL1XR1, TBP, TBX3, TBX4, TCEA1, TCEA3, TCEAL8, TCEAL9, TCF3, TCF7, TCF7L2, TCL1A, TDH, TDRD3, TDRKH, TECTA, TENM4, TENT2, TESK2, TEX2, TEX264, TFPI, TGFA, TGFBR3,
TGM2, THAP2, THBS2, THOC7, THRA, THUMPD3, TIGD2, TIGD5, TIMD4, TIMP4, TIPARP, TJP2, TKTL2, TLE3, TLE4, TLE6, TLNRD1, TLR3, TLX2, TM2D2, TMC6, TMC8, TMED1, TMEFF1, TMEM106A,
TMEM108, TMEM123, TMEM132D, TMEM140, TMEM144, TMEM150A, TMEM168, TMEM60, TMEM79, TMEM87B, TMEM97, TMOD3, TMPRSS11A, TMSB10, TMSB4X, TNFAIP8, TNFRSF19, TNFRSF1B, TNFSF9, TNIP1, TNK1, TNK2, TNRC6B, TNRC6C, TNS3,
TOMM40L, TOMM7, TOP3A, TP53, TPD52, TPM3, TPM4, TPTE2, TRAF4, TRAF7, TRERF1, TRH, TRIB2, TRIM2, TRIM25, TRIM36, TRIM45, TRIM71, TRIM8, TRIP10, TRIP12, TRIT1, TRMT1, TRMT10A, TRPM1,
TSC22D4, TSHZ2, TSHZ3, TSPAN15, TSPAN9, TTC23, TTN, TTYH1, TUBB2B, TUBB3, TVP23B, TWSG1, TXNDC17, TYK2, TYRO3, UBA3, UBAP2, UBB, UBE2B, UBE2D2, UBE2K, UBE2V2, UBE2Z, UBL3, UBL7,
UBR5, UCHL1, UFM1, UHRF1, UHRF2, ULK1, UNCX, UPP1, UPP2, UPRT, URM1, USP1, USP10, USP11, USP12, USP28, USP39, USP43, USP48, USP49, USP5, UTF1, UTRN, UTS2R, VANGL1,
VARS2, VAV3, VCAN, VDAC1, VEGFC, VGF, VGLL4, VIM, VIT, VPREB3, VPS52, VWF, WAC, WASL, WDR47, WDR5, WDR55, WDR82, WEE1, WNT3, WNT8A, WRAP53, WSB2, XIRP2, XRN2,
YARS2, YBX1, YIPF5, YPEL5, YWHAG, YWHAQ, YY2, ZBTB16, ZBTB22, ZBTB34, ZBTB7A, ZC3H12A, ZC3HAV1, ZCCHC8, ZCRB1, ZDHHC14, ZFAND2A, ZFAND5, ZFC3H1, ZFP1, ZFP36L1, ZFP42, ZFP57, ZFPM1, ZFR,
ZIC2, ZIC5, ZKSCAN5, ZMYND8, ZNF106, ZNF148, ZNF280C, ZNF280D, ZNF385A, ZNHIT3, ZSCAN10, ZSWIM1, ZW10
